# impaired muscle contractility

Organism: Mus musculus
Source: Mouse Genome Informatics, Mammalian Phenotype annotations of single-gene genotypes

inability or reduced ability of a muscle to shorten or to develop increased tension

Genes whose perturbation gives this phenotype (6):
- Atp1a1 (ATPase, Na+/K+ transporting, alpha 1 polypeptide): Atp1a1<tm1Ling>/Atp1a1<+> PMID:11507009
- Cacna1s (calcium channel, voltage-dependent, L type, alpha 1S subunit): Cacna1s<mdg>/Cacna1s<mdg> PMID:6708965
- Clip3 (CAP-GLY domain containing linker protein 3): Clip3<tm1.1Ics>/Clip3<tm1.1Ics> PMID:23482493
- Nbea (neurobeachin): Nbea<Tg(GH1)240BNec>/Nbea<Tg(GH1)240BNec> PMID:15071111
- Ryr1 (ryanodine receptor 1, skeletal muscle): Ryr1<tm1.1Dhm>/Ryr1<+> PMID:19959667
- Ryr3 (ryanodine receptor 3): Ryr3<tm1Vso>/Ryr3<tm1Vso> PMID:9384575

Further genes annotated to more specific terms (290):
1700021F13Rik, 3425401B19Rik, A1cf, Aars1, Abcc9, Abi3bp, Ace2, Acot12, Acta2, Actmap, Adcy6, Adipoq, Adm, Adra1a, Adra1b, Aifm1, Akap13, Aldh2, Alpk3, Ank1, Ank2, Apex1, Apln, Aplnr, Arhgap18,
Arhgef12, Ark2n, Arsb, Asic2, Asxl3, Ate1, Atp1a2, Atp2a1, Atp2a2, Atp2b4, Atpaf1, Bag5, Bcar1, Cacna1c, Cacna2d1, Cacnb1, Cap2, Casq1, Casq2, Cav1, Cav3, Cavin1, Cdc42, Cdk5rap1, Cert1,
Chd4, Chrm2, Chrm3, Chrm4, Chrne, Cirbil, Cisd2, Ckm, Clcn1, Clec9a, Clmp, Clu, Cmtm3, cmy1, cmy2, Cmya5, Cnot3, Col1a1, Col6a1, Col6a3, Corin, Cox7a1, Creg1, Crem, Crim1,
Cryab, Csrp3, Ctnna3, Ctsl, Ddr2, Des, Dlg1, Dmd, Dmpk, Dnajb4, Dnm1l, Dsc2, Dsg2, Dst, Dusp14, Efna1, Egfr, Emd, Entpd1, Ep300, Ergic2, Ergic3, Fam120b, Fbxo10, Fbxw5,
Fgf2, Fhod3, Fkbp1a, Foxj3, Galnt1, Gas2l3, Gipc1, Gja1, Gjc1, Glrx3, Grem2, Grk2, Gt(ROSA)26Sor, Hand2, Hbegf, Hcn4, Hey2, Hilpda, Hopx, Hprt1, Hrc, Hspb8, Idua, Ier3, Il10,
Il18, Il6, Irag1, Irx4, Itgb3, Ivns1abp, Jph1, Kansl1, Kcna5, Kcng2, Kcnj11, Klf15, Klhl40, Klk1, Kras, Ky, Lama4, Lamp2, Ldb3, Lemd2, Lep, Lepr, Limch1, Lims2, Lmna,
Lmod2, Lmod3, Lnhrt, Lrrc10, Lrrc25, Lztr1, Map3k1, Map4, Mapk1, Mapk14, Mapk8, Mb, Med30, Mef2c, Micu2, Mir208a, Mir22, Mirc32, Mlip, Mmp9, Mrgprd, Mrps12, Mstn, Mtmr14, Mybpc2,
Mybpc3, Myh1, Myh10, Myh11, Myh4, Myh6, Myl2, Mylk2, Mylk3, Myoz2, Myzap, Ncam2, Ncf1, Ndrg4, Ndufs6, Neb, Nedd4l, Nek6, Nexn, Ngf, Nkx2-5, Nol3, Nos1, Nos1ap, Nos3,
Nr1h2, Nrg1, Nrtn, Nxn, Or51e1, P2ry6, Pax3, Pdk2, Pdlim3, Perm1, Pkn1, Plat, Platr4, Plce1, Plin5, Pnpla2, Ppargc1a, Ppp1r13l, Ppp1r14a, Ppp3r1, Prkag2, Prkg1, Ptpn11, Raf1, Rangrf,
Rbm20, Rbpj, Rbpms, Ren1, Rreb1, Rxra, Ryr2, S100a1, Scn4a, Scn5a, Sectm1a, Sgca, Sgcd, Sh3tc1, Shc1, Slc2a4, Slc3a1, Slc4a1, Slc6a4, Slc6a6, Slc8a1, Smad7, Smarcd3, Smtn, Smtnl1,
Sod1, Sod2, Speg, Spp1, Srl, Srsf5, Stac3, Stk39, Strip2, Sync, Synm, Sypl2, Tbc1d25, Tbx20, Tecrl, Thbs4, Thra, Timp3, Tmem70, Tmprss2, Tnf, Tnni3k, Tnnt2, Tns3, Tph1,
Trim72, Trpm2, Tshz3, Ttn, Txnip, Uvrag, Vav3, Vcl, Vegfa, Wars1, Wsb2, Xiap, Xirp1, Zfp280d, Zfpm2

Identifier: MP:0000738
Parent terms: is a abnormal muscle contractility
Child terms with annotated genes: impaired smooth muscle contractility (35); impaired skeletal muscle contractility (45); decreased cardiac muscle contractility (221); impaired ureteric peristalsis (4)
